Gene set: connection
Species: Homo sapiens
Database: Harmonizome dataset GeneRIF Biological Term Annotations
Set type: biological term
Association: gene-biological term associations from literature-supported statements describing functions of genes
Measurement: association by literature curation

Genes (186):
ADH1C, ADIPOQ, AEN, AGO1, AGT, ALYREF, APOE, APP, AQP3, AREG, ARHGAP20, ARMS2, BCL2, BCL2L11, BID, BMI1, BRCA1, C4B, CARM1, CCHCR1, CCN1, CD4, CD40LG, CDH16, CFH,
CFLAR, CFTR, CHEK1, CHKA, CHRM4, CLOCK, CNTNAP2, COL18A1, COMT, CRP, CRYAB, CSNK2A1, CXCL8, CYP27A1, CYP7B1, DAXX, DBH, DBNL, DDB1, DDB2, DNAJC15, DRD2, DRD3, EGF, EGFR,
EGR1, ELN, EPO, ERBB2, EZR, FADD, FANCD2, FAS, FGD1, FHIT, FOXO3, FUCA2, GABARAP, GAPDH, GDF6, GLI1, HBG1, HEPACAM, HIF1A, HLA-DQA1, IFI16, IGF1, IL13, IL2, IL27,
IL6, ILK, INSIG2, ITGA4, ITGAV, ITGB4, ITLN1, JUN, KAT7, KISS1, LAMP2, LATS2, LEP, LGALS8, LGR5, LIMK1, LPA, LPL, MAOA, MAPK1, MAPK3, MAPK8, MB, MIF, MIR378A,
MMP2, MMP8, MPO, MST1R, MTHFR, MYB, MYOT, MYOZ1, NAA10, NAMPT, NCK1, NCK2, NELFA, NFKB1, NKX2-5, NOS1, NPY, NSD2, NTRK1, NUMA1, PDPN, PDZK1, PDZK1IP1, PIK3C3, PIR,
PMAIP1, PML, PPP1R1B, PPP1R26P1, PRKACA, PRKAG2, PRKD3, PRNP, PROM1, PSIP1, PTPN13, RAB3GAP1, RAD51, RAN, RB1, RELN, REN, RLN3, ROR2, RPS6KB1, RPTOR, SEPTIN2, SEPTIN6, SEPTIN7, SHH,
SIRT1, SLC39A7, SLC6A3, SLC6A4, SMAD4, SMARCA4, SNCG, SOCS7, SPP1, SRC, STAT3, STOM, TBX20, TCF7L2, TG, TGFB1, THBD, THOC1, TIMELESS, TNFRSF11A, TNFSF11, TP53, TPMT, TPO, TRB,
TRG, TRIM32, TTR, TWIST1, TXNL1, VEGFA, VIP, WNT1, ZMPSTE24, ZNF750, ZNF804A
